Perinatal Lethality, Complete Penetrance MP:0011089
Mus musculus, Enrichr library MGI Mammalian Phenotype Level 4 2024

Set type: genes associated with a phenotype
Resource: http://www.informatics.jax.org/

Genes (264):
Ptges3 Ptk7 Tfap2a Jmjd6 Rapsn Apaf1 Pax3 Neurog2 Robo2 Ednra Tpt1 Erbb2 G3bp1 Cacna1s Wdpcp Satb2 Irf6 Tie1 Pros1 Mn1 TP63 Efemp2 Lrp2 Slc32a1 Cdk5
Fgf18 Tmem98 Dchs1 Birc6 Foxc2 Robo3 Gli2 Vegfa Meg3 Zswim8 Oga Zeb1 Dyrk2 Kctd1 Sfn Ripk4 Nedd4 Ep300 Ppil1 Tor1aip1 Mapk8ip3 Larp7 Abca12 Pth1r Phc1
Rnaseh2a Hectd1 Znrf3 Pou4f1 Rpgrip1l Luzp1 Rxra Chst14 Sc5d Lmo4 Tbc1d24 Shh Kitl Nr2f1 Nog Ctnnb1 Nodal Fgf10 Mecom Proc Lgr5 Tfpi Sox10 Fgfr3 Hat1
Bpnt2 Apc Myo5b Pthlh Tyr Hlx Cited2 Orai1 Edn1 Sepsecs Htt Nr3c1 Ret Stxbp3 Gbe1 En1 Six1 Jag2 Uncx Neurod1 Nell1 Vangl2 Dlx5 Borcs5 Itgb4
Usp24 Synj1 Kmt2a Col1a2 Hoxa3 Lrp4 Mafb Gatad2b Bmp4 Evc2 Dmrt2 Lhx1 Kdm6a Six3 B9d1 Dis3l2 Kat6a Arl8b Scn9a Hoxa1 Ackr3 Tulp4 Agrn Ezh2 Npnt
Lrp6 Tapt1 Rpl10a Gli3 Wiz Egfr Kdm1a Morf4l1 Specc1l Ndst1 Anks6 Nosip Pax6 Wt1 Nabp2 Atp23 Wls Cyp26b1 Psen1 Gcn1 Arhgap35 Hic1 Psmf1 Gfra1 Nuak1
Ciapin1 L3mbtl3 Cyp26a1 Chmp1a Jarid2 Pdgfb Tor1a Rfng Itga6 Arid1b Hesx1 Cc2d1a Crb3 Hes1 Kmt2b Fgf9 Phf6 Nup98 Slc35a3 Polb Sp8 Dhrs3 Chat Col2a1 Mia3
Shroom3 Scn2a Celsr1 Gba1 Dlx6 Sox11 Pitx1 Usp14 Ywhae Crk Nfat5 Grin1 Nup50 Kirrel1 Pdpk1 Erbb3 Dll1 Zic2 Fbxw7 Atp7a Pnn Hs2st1 Pknox1 Stat3 Dnm2
Rnaseh2b Pkd1 Dnase2a Trio Fgfr2 Ryr1 Ntn1 Evc Chrd Sod2 Lgr4 Lox Adam17 Selenoi Otud6b Ror2 Fkrp Cacnb1 Lrp1 Rfx4 Pygo2 Rere Kras Sucla2 Qki
Foxg1 Pik3r1 Ift172 Lbx1 Ahdc1 Scrib Ttbk2 Nxn Ube2l3 Nr5a1 Lmx1b Pax2 Robo1 Crim1 Kcnt1 Gad1 Kmt2c Wdfy3 Nkx3-2 Spop Ski Rspo2 Fstl1 Cntfr Notch2
Gja1 Lhx4 Neo1 Grhl3 Arhgap5 Stim1 Scn4a Tyrp1 Fezf1 Chuk Adgra2 Prdm16 Cxcr4 Kit
